Relations of Homo sapiens PAK1 in MSigDB transcription factor motif sets, through Pathway Commons

PAK1 has its expression controlled by ATF1; ATF3; ATF4; CREB1; FOXC1; FOXF2; FOXO1; HNF1A; HNF4A; LEF1; PAX4; PPARA; SOX5; SOX9; SP1; SRY; TCF3; ZBTB14.